# Oligo L2-6 Opalin Fth1P3 (id:477)

Organism: Homo sapiens
Source: Enrichr library HuBMAP ASCT plus B augmented w RNAseq Coexpression
Set type: marker genes of a cell type
Resource: https://hubmapconsortium.github.io/ccf-asct-reporter/

Genes (101):
- ANK2 (ankyrin 2)
- ARNT2 (aryl hydrocarbon receptor nuclear translocator 2)
- ASTN1 (astrotactin 1)
- BOC (BOC cell adhesion associated, oncogene regulated)
- BRINP1 (BMP/retinoic acid inducible neural specific 1)
- CACNA2D1 (calcium voltage-gated channel auxiliary subunit alpha2delta 1)
- CADM3 (cell adhesion molecule 3)
- CADPS (calcium dependent secretion activator)
- CNTN1 (contactin 1)
- CNTN3 (contactin 3)
- CPE (carboxypeptidase E)
- CRMP1 (collapsin response mediator protein 1)
- CRYAB (crystallin alpha B)
- CSRNP3 (cysteine and serine rich nuclear protein 3)
- DCLK1 (doublecortin like kinase 1)
- DGKI (diacylglycerol kinase iota)
- DPYSL3 (dihydropyrimidinase like 3)
- DST (dystonin)
- EDIL3 (EGF like and discoidin domains 3)
- ENAH (ENAH actin regulator)
- ETV1 (ETS variant transcription factor 1)
- FAM13C (family with sequence similarity 13 member C)
- FBXL7 (F-box and leucine rich repeat protein 7)
- FGF1 (fibroblast growth factor 1)
- FGF14 (fibroblast growth factor 14)
- FHOD3 (formin homology 2 domain containing 3)
- FIGN (fidgetin, microtubule severing factor)
- GAP43 (growth associated protein 43)
- GPM6B (glycoprotein M6B)
- GPRC5B (G protein-coupled receptor class C group 5 member B)
- GRIA2 (glutamate ionotropic receptor AMPA type subunit 2)
- GRIK2 (glutamate ionotropic receptor kainate type subunit 2)
- GUCY1A2 (guanylate cyclase 1 soluble subunit alpha 2)
- HSPA12A (heat shock protein family A (Hsp70) member 12A)
- ID4 (inhibitor of DNA binding 4)
- IGSF11 (immunoglobulin superfamily member 11)
- IL17RD (interleukin 17 receptor D)
- KCNIP1 (potassium voltage-gated channel interacting protein 1)
- KCTD16 (potassium channel tetramerization domain containing 16)
- KIAA1549L (KIAA1549 like)
- LARP6 (La ribonucleoprotein 6, translational regulator)
- LIFR (LIF receptor subunit alpha)
- LIMCH1 (LIM and calponin homology domains 1)
- LMO3 (LIM domain only 3)
- LRRC49 (leucine rich repeat containing 49)
- LRRC4C (leucine rich repeat containing 4C)
- LSAMP (limbic system associated membrane protein)
- MAGI1 (membrane associated guanylate kinase, WW and PDZ domain containing 1)
- MAGI2 (membrane associated guanylate kinase, WW and PDZ domain containing 2)
- MAP1B (microtubule associated protein 1B)
- MAP2 (microtubule associated protein 2)
- MAP6 (microtubule associated protein 6)
- MAPK10 (mitogen-activated protein kinase 10)
- MARK1 (microtubule affinity regulating kinase 1)
- MMP16 (matrix metallopeptidase 16)
- MPDZ (multiple PDZ domain crumbs cell polarity complex component)
- NAV2 (neuron navigator 2)
- NCKAP1 (NCK associated protein 1)
- NFASC (neurofascin)
- NLGN1 (neuroligin 1)
- NME5 (NME/NM23 family member 5)
- NMNAT2 (nicotinamide nucleotide adenylyltransferase 2)
- NOVA1 (NOVA alternative splicing regulator 1)
- NPAS3 (neuronal PAS domain protein 3)
- NTM (neurotrimin)
- NTRK2 (neurotrophic receptor tyrosine kinase 2)
- OPCML (opioid binding protein/cell adhesion molecule like)
- PABPC5 (poly(A) binding protein cytoplasmic 5)
- PCDHA3 (protocadherin alpha 3)
- PCDHB10 (protocadherin beta 10)
- PCDHB12 (protocadherin beta 12)
- PCDHB14 (protocadherin beta 14)
- PCDHB15 (protocadherin beta 15)
- PCDHB4 (protocadherin beta 4)
- PCDHB5 (protocadherin beta 5)
- PCDHB7 (protocadherin beta 7)
- PCLO (piccolo presynaptic cytomatrix protein)
- PDZRN3 (PDZ domain containing ring finger 3)
- PHLDB1 (pleckstrin homology like domain family B member 1)
- PHYHIP (phytanoyl-CoA 2-hydroxylase interacting protein)
- PLP1 (proteolipid protein 1)
- PLPPR4 (phospholipid phosphatase related 4)
- PPFIA2 (PPFI scaffold protein A2)
- PRICKLE2 (prickle planar cell polarity protein 2)
- PRKD1 (protein kinase D1)
- PTN (pleiotrophin)
- PTPRG (protein tyrosine phosphatase receptor type G)
- PTPRZ1 (protein tyrosine phosphatase receptor type Z1)
- RNF180 (ring finger protein 180)
- SCG2 (secretogranin II)
- SEMA5A (semaphorin 5A)
- SEMA6D (semaphorin 6D)
- SHC3 (SHC adaptor protein 3)
- SPOCK1 (SPARC (osteonectin), cwcv and kazal like domains proteoglycan 1)
- STK32A (serine/threonine kinase 32A)
- TCEAL7 (transcription elongation factor A like 7)
- TMEM47 (transmembrane protein 47)
- TRIM2 (tripartite motif containing 2)
- TTLL7 (tubulin tyrosine ligase like 7)
- ZNF462 (zinc finger protein 462)
- ZNF532 (zinc finger protein 532)
